Organism: Homo sapiens
Source: CellMarker 2.0
Tissue: Skin
Condition: normal

Marker genes (1):
- HBA1 (hemoglobin subunit alpha 1): experiment (PMID 34380039)

Cell type: Erythrocyte, Skin
Cell Ontology: CL:0000232
Papers: Single-cell transcriptome analysis reveals the dynamics of human immune cells during early fetal skin development. Cell reports 2021 (PMID 34380039)
